Apoptosis drivers, FerrDb: gene and evidence
Organism: Homo sapiens

JAK2: GOBP: positive regulation of apoptotic process [JAK2 promotes Apoptosis; go]
AKAP12: GOBP: positive regulation of apoptotic process [AKAP12 promotes Apoptosis; go]
S100A8: GOBP: positive regulation of apoptotic process [S100A8 promotes Apoptosis; go]
NLRC4: GOBP: positive regulation of apoptotic process [NLRC4 promotes Apoptosis; go]
ST8SIA2: GOBP: positive regulation of apoptotic process [ST8SIA2 promotes Apoptosis; go]
PPP1CA: GOBP: positive regulation of apoptotic process [PPP1CA promotes Apoptosis; go]
SRPX: GOBP: positive regulation of apoptotic process [SRPX promotes Apoptosis; go]
IRF5: GOBP: positive regulation of apoptotic process [IRF5 promotes Apoptosis; go]
STK17B: GOBP: positive regulation of apoptotic process [STK17B promotes Apoptosis; go]
PLEKHN1: GOBP: positive regulation of apoptotic process [PLEKHN1 promotes Apoptosis; go]
ALDH1A2: GOBP: positive regulation of apoptotic process [ALDH1A2 promotes Apoptosis; go]
INHBA: GOBP: positive regulation of apoptotic process [INHBA promotes Apoptosis; go]
BCL6: GOBP: positive regulation of apoptotic process [BCL6 promotes Apoptosis; go]
TNFRSF8: GOBP: positive regulation of apoptotic process [TNFRSF8 promotes Apoptosis; go]
EMILIN2: GOBP: positive regulation of apoptotic process [EMILIN2 promotes Apoptosis; go]
RPS3: GOBP: positive regulation of apoptotic process [RPS3 promotes Apoptosis; go]
NET1: GOBP: positive regulation of apoptotic process [NET1 promotes Apoptosis; go]
CASP6: GOBP: positive regulation of apoptotic process [CASP6 promotes Apoptosis; go]
CASP9: GOBP: positive regulation of apoptotic process [CASP9 promotes Apoptosis; go]
CASP7: GOBP: positive regulation of apoptotic process [CASP7 promotes Apoptosis; go]
ING4: GOBP: positive regulation of apoptotic process [ING4 promotes Apoptosis; go]
BNIP3: GOBP: positive regulation of apoptotic process [BNIP3 promotes Apoptosis; go]
B4GALT1: GOBP: positive regulation of apoptotic process [B4GALT1 promotes Apoptosis; go]
MAP2K4: GOBP: positive regulation of apoptotic process [MAP2K4 promotes Apoptosis; go]
MAPK9: GOBP: positive regulation of apoptotic process [MAPK9 promotes Apoptosis; go]
